# MYF6 (myogenic factor 6)

Organism: Homo sapiens
Source: ChEA3 tissue library, fibroblast
Content: genes co-expressed with the factor in samples of this tissue

Co-expressed genes (300):
TAS2R5, RP11-301M17.2, RP11-640M9.4, H3-4, RP4-631H13.5, VWA3A, RP11-764I5.1, SHBG, BMP2KL, ZNF391, EIF4A1P8, GNRHR, SLC10A4, ATP1B1P1, PTPN2P1, CTA-351J1.1, KCNJ5-AS1, NPIPB8, RP11-451O13.1, ZNF736P1Y, CD79A, UBL4B, RPS4XP14, RARS1P1, SCOCP1,
CPB2, CDC42P4, MSH5-SAPCD1, RAVER2, RP11-72B4.2, KLRF1, PPP1R2P2, RPL7P29, RPL26P35, RP11-1212A22.7, RP11-587D21.1, RPL23AP80, HSPE1P19, RASL10A, GCK, SLC25A51P3, SNRPGP15, RPS27P25, PGDP1, RP13-582O9.6, ZNF816, ZNF402P, TAF9BP1, RP11-45P15.2, PIWIL4,
KB-1683C8.1, SLC24A1, ATP8A2P3, EPHX2, LANCL2, AC012513.4, AGAP6, TMEM170B, SEMA4A, SAPCD1, AC011295.1, FDPSP3, SPAG11B, RP11-458F8.1, RP11-462D18.2, DNAH1, SLC30A4, DAB1, SLC16A14, GH1, RP11-419C5.2, RAB30, NFATC2, GYPA, CUL1P1,
STX17, NAT16, TRAJ17, RSPH6A, FCER1G, SNX24, RP11-815J4.6, CLDN10, MBTPS2, KLHL3, NRN1L, EFHB, GOLGA8VP, HSPD1P11, CCDC172, HMGCS1, RP3-472M2.2, RP11-212P7.1, USP31, CCKAR, RP11-420K10.1, PLEKHA8P1, MT1F, MTND5P21, RP5-892F13.2,
RP1-57E3.1, ATE1OSP, OR10G3, NNT, BTBD8, RP11-583F24.5, ZFHX2, ELMO2, PABPC1P3, CABCOCO1, TNN, RP11-2G17.1, TMEM97, ARHGEF35, GOT2P2, UGT2B7, SERTAD4, BATF3, CSTP1, ZNF160, AMN, RP11-834C11.7, ZNF189, MYPOP, RP11-109N23.5,
AC108463.2, OSCP1, LCLAT1, MRGPRD, ZNF677, ZNF518B, SNCA, DLGAP3, HCST, SPEF2, EBP, PAX7, MMRN2, FCMR, ACAT2, RPSAP5, NAA16, JKAMPP1, PIGB, WSB1, RP11-129I12.3, OR2A9P, RUNX1, PDZK1P1, ETV2,
PPP2R3A, PSAT1P1, AC005077.7, ZNF271P, METTL24, RP3-454G6.2, RP11-359P18.6, KIAA0040, PAPSS1, TRBV12-4, RPL3P6, TRAJ61, RPL12P19, PGBD2, RIMKLB, AC027612.3, FYTTD1, OR52Y1P, POU6F1, FAM86FP, SCT, WWOX, PPP2R5A, LYARP1, NMRK1,
SZT2, WARS2, AC009133.22, IFT52, PMS2P6, COL6A5, NRIP2, RFX2, CTSLP1, C3orf49, LIMS4, DPPA3, GSAP, PLEKHA5, EIF4EP1, ATP6V1G1P6, FAM162B, CH17-224D4.1, USP35, RP11-529H22.1, ODF1, OR5BE1P, ZNF252P, MBNL3, SPDYE2,
CDH12P2, CHM, RP11-792A8.1, ACSS3, SLC2A9, TMTC4, OR6C64P, WNT5A, SKIC3, RPS23P2, PSMD12P1, SPAST, MIDEAS, PPM1A, RWDD2B, OR2A20P, SLC50A1, HDX, YPEL2, CLEC4A, RPL21P6, AC098826.4, PMS2P7, ADPRM, QPRT,
PRRT1, RP11-466P24.5, CARF, SPACDR, ZDHHC3, ASNSP1, ABCB10, VPS37C, BBS12, NUDT13, LINC02572, FAR2, ALG1L6P, PAX3, ZNF24, ERLEC1P1, CACUL1, SRP54, NFATC1, SNRPD2P2, RP11-345P4.6, FKTN, PPP1R12A, FBXO36, NPM1P42,
RP11-93O14.1, DLC1, ZFYVE16, RP11-134E15.2, ABC7-42391500H16.4, CKMT2, WDR7, SUMO1P3, ATXN1L, RP11-108K14.8, SMARCA2, TRBV7-6, CTSLP4, ANGEL1, F13A1, RPL5P13, MMEL1, SPATA31G1, OMA1, RAC2, FDFT1, RP11-62H7.2, MOV10, FAM117B, KIF5A,
BNIP3L, SSX2IP, ASS1P4, HMGN1P35, RPS17P8, MEF2B, KCNK17, EEF1DP8, BTNL3, CIBAR1, COLGALT1, XXYAC-YRM2136_A.2, TNNI2, SLC25A14, PTPRN2, KIF4B, ALDH1L2, NEK11, IVD, CDAN1, SC5D, PTP4A2P1, RBM19, ARHGEF7, TPRX1P1
